Immunoglobulin heavy (IGH)
Homo sapiens, HGNC gene groups

Identifier: HGNC group 886
Parent terms: subgroup of Immunoglobulins (IG)
Child terms with annotated genes: Immunoglobulin heavy locus at 14q32.33 (IGH) (188); Immunoglobulin heavy (IGH) orphons (38)

Immunoglobulin heavy locus at 14q32.33 (IGH) (188):
IGHV1-69, IGHD1-1, IGHVII-28-1, IGHVII-49-1, IGHV3-41, IGHV3-74, IGHVIII-5-1, IGHV3-20, IGHVIV-44-1, IGHV4-31, IGHVII-65-1, IGHVII-30-21, IGHGP, IGHV4-61, IGHVII-20-1, IGHV3-29, IGHV3-23, IGHV4-28, IGHV3-30-5, IGHV1-38-4, IGHD3-3, IGHV5-10-1, IGHD6-19, IGHVII-51-2, IGHD2-2,
IGHEP1, IGHD4-17, IGHVII-60-1, IGHV1-18, IGHV3-42, IGHV3-64, IGHV1-24, IGHV4-30-1, IGHV3-76, IGHV1-17, IGHVIII-11-1, IGHD6-6, IGHV3-75, IGHV4-34, IGHV1-67, IGHV3-15, IGHD3-9, IGHV3-9, IGHV3-63, IGHV3-43, IGHV1-46, IGHVII-74-1, IGHV3-35, IGHV3-32, IGHV3-66,
IGHD2-21, IGHD5-24, IGHV2-70, IGHVII-30-1, IGHD1-26, IGHV8-51-1, IGHV1-14, IGHV3-52, IGHA1, IGHV4-30-2, IGHV3-71, IGHV4-80, IGHV3-13, IGHVIII-5-2, IGHVII-67-1, IGHV3-21, IGHJ1, IGHD3-22, IGHVII-44-2, IGHD6-13, IGHV1-69D, IGHV4-59, IGHV7-34-1, IGHV3-30-2, IGHV5-78,
IGHJ3, IGHV1-8, IGHV3-64D, IGHD5-5, IGHV3-16, IGHV1-45, IGHD3-10, IGHV3-30, IGHG1, IGHVII-33-1, IGHV2-26, IGHV7-27, IGHV1-2, IGHVII-40-1, IGHVII-31-1, IGHVII-43-1, IGHD7-27, IGHG2, IGHVII-22-1, IGHVII-53-1, IGHVIII-25-1, IGHV3-36, IGHV3-6, IGHD5-18, IGHVIII-67-3,
IGHV3-33-2, IGHV3-73, IGHVIII-44, IGHV3-54, IGHVIII-38-1, IGHV4-55, IGHV4-38-2, IGHD3-16, IGHJ3P, IGHVII-15-1, IGHJ2P, IGHD2-15, IGHVIII-67-2, IGHD4-11, IGHJ2, IGHVIII-2-1, IGHV3-72, IGHV2-10, IGHVII-26-2, IGHV3-62, IGHV3-43D, IGHV1-3, IGHJ6, IGHV7-56, IGHVII-46-1,
IGHV3-7, IGHV3-22, IGHJ1P, IGHV7-81, IGHD1-7, IGHV1-69-2, IGHV2-70D, IGHV3-79, IGHG4, IGHV4-39, IGHV4-4, IGHVIII-67-4, IGHVIII-22-2, IGHV3-11, IGHVIII-76-1, IGHV1-58, IGHM, IGHD6-25, IGHV3-50, IGHV5-51, IGHJ4, IGHVII-62-1, IGHD5-12, IGHV1-12, IGHVII-78-1,
IGHVII-1-1, IGHV3-60, IGHV4-30-4, IGHVIII-82, IGHV1-68, IGHV3-47, IGHVIII-26-1, IGHV3-38-3, IGHV3-49, IGHV3-37, IGHV3-38, IGHV3-65, IGHVIII-47-1, IGHV6-1, IGHV3-57, IGHV3-48, IGHV3-69-1, IGHD, IGHD2-8, IGHG3, IGHD1-14, IGHE, IGHD4-4, IGHV3-33, IGHV3-30-3,
IGH, IGHV7-4-1, IGHV2-5, IGHD1-20, IGHD4-23, IGHA2, IGHVIII-16-1, IGHV3-25, IGHJ5, IGHVIII-13-1, IGHV3-53, IGHV3-19, IGHV7-40

Immunoglobulin heavy (IGH) orphons (38):
IGHV3OR16-13, IGHD1OR15-1B, IGHV3OR16-12, IGHV3OR16-10, IGHV3OR16-11, IGHV1OR15-6, IGHV1OR15-9, IGHV1OR16-1, IGHV1OR16-3, IGHV2OR16-5, IGHD1OR15-1A, IGHV4OR15-8, IGHD5OR15-5B, IGHD2OR15-2A, IGHV1OR15-1, IGHEP2, IGHD2OR15-2B, IGHV1OR15-2, IGHD3OR15-3B, IGHD3OR15-3A, IGHD4OR15-4A, IGHV3OR16-9, IGHV3OR16-16, IGHV3OR16-8, IGHV3OR16-15,
IGHV1OR15-5, IGHV1OR15-4, IGHV3OR15-7, IGHV3OR16-14, IGHV1OR16-2, IGHV1OR21-1, IGHV1OR16-4, IGHV3OR16-7, IGHV3OR16-6, IGHD4OR15-4B, IGHV3OR16-17, IGHV1OR15-3, IGHD5OR15-5A
